Organism: Homo sapiens
Source: ChEA3 tissue library, hematopoietic
Content: genes co-expressed with the factor in samples of this tissue

Co-expressed genes (300):
SDR42E1P3, FTH1P16, RP11-973N13.5, RP11-757O6.7, AC114755.3, IGHVIV-44-1, RP11-609L3.2, AC005822.1, AC104451.2, RP13-279N23.2, DHDDS, RP11-178C3.6, COX6A1P3, RTN2, SLC25A22, TBC1D3P2, AKR1B1P2, ZNF48, AC068491.3, F8A2, SLC25A26, RP11-248J23.5, PPIAP25, KIAA0319, AC104843.3,
TAC1, ZNF580, UBE2NP1, TIMM8AP1, TAFA4, VPS9D1, WDR77, TBCC, PHB1P3, ATP5F1AP1, POLR2J2, NDUFS3, HHIPL1, EHMT1, THAP7, FAAH, CTD-2396E7.7, RP1-300I2.2, FEZ2, RPL34P23, RP1-127B20.4, UBE2D3P1, SYN3, MYBBP1A, CNGA3,
SLC11A2, AC017035.2, MAP4K4, RP11-434D12.1, RP11-758M4.3, CTC-550B14.1, DYRK1B, RP11-993B23.1, OR4P1P, OR2M4, NUP85, LYZL6, BOLA3P2, RP11-463C8.5, RP11-124D9.1, KRT75, RP11-763B22.7, IL1RAPL2, RP11-286H14.4, BPIFC, RP11-497J7.2, RPL36AP39, RP11-51L5.4, TP53TG3HP, NR3C1,
TSPY2, DDX39AP1, NXPH3, AC079780.3, OR4C50P, PSMD7, CSNK1E, MUC22, RP11-471B18.1, LSM6P2, SFR1P2, NOXRED1, OTUD4P1, CTAGE7P, SIX4, RASA4, PPP1R12B, CLDN14, MTG1, CSF3R, TEX19, DUS3L, RSL24D1, MAN2C1, CEP170P1,
CTD-2184D3.1, RSU1P2, SLC22A11, PLD1, ATG16L2, SHISA8, AP000619.5, RP4-785G19.2, TTC28, CLEC18C, TRIM8, METTL15, AC013399.3, NPM1P27, AC079753.4, FBRSL1, MYH8, ASPRV1, PDAP1, POLR2J3, HMGB1P29, SULT1A1, NABP1, AC105339.1, FAM135A,
CNKSR2, SUPT6H, NXF1, FBLN1, AC073055.2, RP11-382B18.5, SPATA4, SGPP2, KARS1P3, HDAC8, RASL12, RP13-93L13.2, POLRMTP1, ATF4P4, IGF2BP2, MIXL1, SULT1A3, MPC1, PTCHD4, RP11-435I10.4, RP11-703I16.3, RP11-490K7.1, PRKCD, METTL13, RP4-569D19.5,
LMO3, PITRM1, MAST4, ZNF718, RP3-461F17.1, GABBR2, HSPA4, FYB2, RAI1, EEF1B2P7, HIGD2B, RPS13P2, NMUR2, ETS2, PSMC5, CCDC200, RPL19P21, VPS26B, ST20-MTHFS, SPHK1, BPNT1, ZNF688, PCDHGA10, MOGAT3, CXCL14,
P4HTM, NACC2, CDK12, HNRNPA1P28, GRIA4, RPL29P33, RP11-176H8.1, SLITRK4, PCM1, OAZ2, TDRD9, ITPK1, GALNT11, BRDT, RP11-179A10.2, WIPF3, PDE10A, PABPC3, RPS18P13, RP11-333E13.2, SLC25A48, RIF1, MTMR14, LMBRD1, RP11-110J1.2,
DSPP, PDSS1P1, FAM107A, LRTM1, TIMM50, LETM2, SFI1, PMFBP1, SDC3, PPP1R2B, DNAJB5P1, BCLAF1P2, BCLAF1P1, RPL23AP48, TFAP2C, SMYD3, TPRXL, EMX2, SHOX, SENP8, AC078899.1, TLCD1, KLHL22, CELF4, APOOP5,
ZNF865, RPL31P61, IAPP, SOX11, ARID3A, SLC2A4RG, MICOS10-NBL1, DYNC2I1, UBXN4, AC008686.1, EMP2, RPL21P106, SLC35F1, ZNF251, RP11-364B6.2, OXLD1, POGLUT1, RP11-574K11.27, MAFG, PDGFA, ATF4P3, RFC2, AP000687.1, AC108925.1, LINGO4,
CBLN2, ADAM19, SRRM3, DTNA, PRDM15, RP11-467I20.3, ULBP1, SETD1A, ABCC6P2, BTBD7P1, PPM1N, RPS15AP12, BEX2, SLC60A2P1, AARD, ENOX1, OGFOD3, JCAD, SLC9A7P1, MSX1, CCDC124, VAV1, KCTD6, PLA2G4F, GCM1,
VPS36, KDM4B, AC026271.5, GTF2IP13, MSI2, S100A13, NBR2, CCDC137, YEATS2, AFMID, RGPD4, IMPA1, HS3ST1, GOLGB1, NKTR, NGRN, NAT16, ZKSCAN5, HNRNPA1P54, SEC16B, BAP1, POTEH, NPM1P40, TRIM41, NEDD4L

Transcription factor: ALX4 (ALX homeobox 4)
